# UBP 282

Organism: Homo sapiens
Source: Probes & Drugs

Targets (6):
- GRIA2 (glutamate ionotropic receptor AMPA type subunit 2): biochemical pActivity 4.99
- GRIA3 (glutamate ionotropic receptor AMPA type subunit 3): biochemical pActivity 4.99
- GRIA1 (glutamate ionotropic receptor AMPA type subunit 1): biochemical pActivity 4.99
- GRIK1 (glutamate ionotropic receptor kainate type subunit 1): biochemical pActivity 5.03
- GRIA4 (glutamate ionotropic receptor AMPA type subunit 4): biochemical pActivity 4.99
- GRIK5 (glutamate ionotropic receptor kainate type subunit 5): biochemical pActivity 5.03
